# thioredoxin peroxidase activity

Organism: Schizosaccharomyces pombe
Source: Gene Ontology annotations
Aspect: molecular function
Evidence codes: IBA biological aspect of ancestor; IDA direct assay; IEA electronic annotation; IMP mutant phenotype

Catalysis of the reaction: [thioredoxin]-dithiol + H2O2 = [thioredoxin]-disulfide + H2O.

Genes annotated directly (5):
- pmp20 (thioredoxin-related chaperone Pmp20): enables, IBA
- gpx1 (H2O2 scavenger glutathione peroxidase Gpx1): enables, IDA PMID:18162174
- tpx1 (thioredoxin peroxidase Tpx1): enables, IMP (happens during cellular response to oxidative stress; has input txl1; part of positive regulation of transcription by RNA polymerase II) PMID:24268782; IBA
- bcp1 (thioredoxin peroxidase): enables, IDA PMID:20356456; IBA; IEA
- but1 (thioredoxin family protein But1): enables, IMP PMID:17530441

Identifier: GO:0008379
Synonyms: thiol peroxidase activity; TPx activity; TrxPx activity
Parent terms: is a thioredoxin-dependent peroxiredoxin activity
